Organism: Caenorhabditis elegans
Source: WormEnrichr library Coexpression Predicted GO Biological Process 2018
Set type: genes predicted for the term from their co-expression with genes already linked to it

Genes (148):
- aat-5 (Amino Acid Transporter)
- abt-2 (ABC transporter domain-containing protein)
- abts-3 (Bicarbonate transporter-like transmembrane domain-containing protein)
- ace-2 (Carboxylic ester hydrolase)
- acy-3 (adenylate cyclase)
- aex-1 (C2 domain-containing protein aex-1)
- avr-15 (Ig-like domain-containing protein;Neurotransmitter-gated ion-channel transmembrane domain-containing protein)
- B0303.11 (Solute carrier family 12 protein B0303.11)
- bar-1 (Beta-catenin/armadillo-related protein 1)
- C01C4.3 (Protein kinase domain-containing protein;Putative serine/threonine-protein kinase C01C4.3)
- C04E12.4 (PAW domain-containing protein)
- C37C3.12 (Pituitary tumor-transforming gene 1 protein-interacting protein)
- C38C3.4 (non-specific serine/threonine protein kinase)
- cal-2 (EF-hand domain-containing protein)
- cal-4 (EF-hand domain-containing protein)
- camt-1 (Calmodulin-binding transcription activator homolog 1)
- catp-7 (Cation-transporting ATPase)
- ccch-1 (C3H1-type domain-containing protein)
- ceh-18 (Homeobox protein ceh-18;POU domain protein)
- cex-2 (Calexcitin-2)
- cka-2 (Choline kinase A2)
- ckk-1 (Calcium/calmodulin-dependent protein kinase kinase)
- ckr-2 (G-protein coupled receptors family 1 profile domain-containing protein)
- clip-1 (CAP-Gly domain-containing linker protein 1 homolog)
- clp-4 (Calpain clp-4)
- cpz-2 (cathepsin X)
- cyp-33C7 (CYtochrome P450 family)
- dlk-1 (Mitogen-activated protein kinase kinase kinase dlk-1)
- dop-1 (Dopamine receptor 1)
- dop-2 (Dopamine receptor 2)
- dop-3 (Dopamine receptor 3)
- dop-5 (G-protein coupled receptors family 1 profile domain-containing protein)
- egl-10 (Regulator of G-protein signaling egl-10)
- egl-15 (Myoblast growth factor receptor egl-15;receptor protein-tyrosine kinase)
- egl-19 (Voltage-dependent L-type calcium channel subunit alpha)
- egl-8 (1-phosphatidylinositol 4,5-bisphosphate phosphodiesterase;1-phosphatidylinositol 4,5-bisphosphate phosphodiesterase beta egl-8;Phosphoinositide phospholipase C)
- exc-5 (DH domain-containing protein)
- F21D12.3 (Amino acid transporter transmembrane domain-containing protein)
- F26A3.4 (Protein-tyrosine-phosphatase)
- fbl-1 (Fibulin-1)
- fbxl-1 (F-box/LRR-repeat protein fbxl-1)
- flp-11 (SPLDEEDFAPESPLQ-amide)
- flp-18 (SVPGVLRF-amide 3)
- flp-3 (TPLGTMRF-amide)
- flp-7 (TPMQRSSMVRF-amide 2)
- flp-9 (KPSFVRF-amide 2)
- fshr-1 (G-protein coupled receptors family 1 profile domain-containing protein)
- gar-2 (G-protein coupled receptors family 1 profile domain-containing protein;Muscarinic acetylcholine receptor gar-2)
- gbb-1 (G-protein coupled receptors family 3 profile domain-containing protein;Gamma-aminobutyric acid type B receptor subunit 1)
- gbb-2 (Gamma-aminobutyric acid type B receptor subunit 2)
- gcy-28 (Receptor-type guanylate cyclase gcy-28)
- glc-1 (Glutamate-gated chloride channel alpha)
- glna-2 (Putative glutaminase 2;glutaminase)
- gpa-3 (Guanine nucleotide-binding protein alpha-3 subunit)
- gpa-7 (Guanine nucleotide-binding protein alpha-7 subunit)
- gpcp-1 (Putative glycerophosphocholine phosphodiesterase GPCPD1 homolog 1)
- gtl-1 (TRPM SLOG domain-containing protein)
- hif-1 (Hypoxia-inducible factor 1;PAS domain-containing protein)
- hlh-11 (Helix-loop-helix protein 11)
- ist-1 (IRS-type PTB domain-containing protein)
- jnk-1 (Stress-activated protein kinase jnk-1)
- jun-1 (BZIP domain-containing protein;Transcription factor jun-1)
- K07E3.4 (formate--tetrahydrofolate ligase)
- kcc-2 (K+/Cl-Cotransporter)
- kcnl-2 (Calmodulin-binding domain-containing protein)
- kin-1 (cAMP-dependent protein kinase catalytic subunit)
- kin-29 (Serine/threonine-protein kinase kin-29)
- klf-1 (Kruppel-like factor 1)
- klu-2 (C2H2-type domain-containing protein)
- let-23 (Receptor tyrosine-protein kinase let-23;receptor protein-tyrosine kinase)
- lfe-2 (Inositol-trisphosphate 3-kinase homolog)
- lgc-50 (Ligand-gated ion channel 50)
- lin-14 (Protein lin-14)
- lin-18 (Inactive tyrosine-protein kinase RYK)
- lite-1 (High-energy light unresponsive protein 1)
- marc-5 (RING-CH-type domain-containing protein)
- mdl-1 (Mad-like protein 1)
- mef-2 (MEF2 transcription factor homolog)
- mgl-2 (G-protein coupled receptors family 3 profile domain-containing protein)
- mrp-1 (ABC-type glutathione-S-conjugate transporter)
- nac-3 (Sodium-dependent high-affinity dicarboxylate transporter 3)
- nca-2 (Ion transport domain-containing protein)
- ncr-1 (NPC intracellular cholesterol transporter 1 homolog 1)
- ncx-4 (Sodium/calcium exchanger membrane region domain-containing protein)
- nhx-4 (Sodium/hydrogen exchanger)
- nlp-1 (Neuropeptide-like protein 1)
- nlp-14 (Neuropeptide-Like Protein)
- npr-28 (G-protein coupled receptors family 1 profile domain-containing protein)
- olrn-1 (G_PROTEIN_RECEP_F1_2 domain-containing protein)
- pah-1 (Phenylalanine-4-hydroxylase)
- pcp-1 (Putative serine protease pcp-1)
- pde-1 (Phosphodiesterase;putative 3',5'-cyclic phosphodiesterase pde-1)
- pde-4 (Phosphodiesterase;putative 3',5'-cyclic-AMP phosphodiesterase pde-4)
- pde-6 (Phosphodiesterase;putative 3',5'-cyclic phosphodiesterase pde-6)
- pdfr-1 (Calcitonin receptor-like protein 1)
- pept-3 (Peptide transporter 3)
- pgp-10 (P-GlycoProtein related)
- pgp-11 (P-GlycoProtein related)
- plc-1 (1-phosphatidylinositol 4,5-bisphosphate phosphodiesterase epsilon-1;Phosphoinositide phospholipase C)
- pmt-1 (Phosphoethanolamine N-methyltransferase 1)
- prdh-1 (Proline dehydrogenase 1, mitochondrial)
- prk-1 (Serine/threonine-protein kinase 1)
- pxl-1 (Paxillin homolog 1)
- R07E3.1 (Papain family cysteine protease;Pept_C1 domain-containing protein)
- ras-1 (R-RAS related)
- rbf-1 (Rabphilin-1)
- saeg-1 (Suppressor of activated egl-4 protein 1)
- sbt-1 (Neuroendocrine protein 7B2)
- scd-2 (ALK tyrosine kinase receptor homolog scd-2)
- sesn-1 (Sestrin homolog)
- slc-36.5 (Amino acid transporter transmembrane domain-containing protein)
- slo-2 (RCK N-terminal domain-containing protein)
- sma-10 (Leucine-rich repeats and immunoglobulin-like domains protein sma-10)
- sma-4 (Dwarfin sma-4;MH2 domain-containing protein)
- snf-3 (Sodium- and chloride-dependent betaine transporter)
- snt-4 (C2 domain-containing protein)
- snt-5 (C2 domain-containing protein)
- sod-4 (Extracellular superoxide dismutase;Superoxide dismutase)
- srp-6 (Serpin domain-containing protein)
- sta-2 (Signal transducer and activator of transcription b)
- sulp-7 (SLC26A/SulP transporter domain-containing protein;STAS domain-containing protein)
- swt-1 (Sugar transporter SWEET1)
- syx-2 (Putative syntaxin-2)
- tat-2 (Phospholipid-transporting ATPase)
- tax-6 (Serine/threonine-protein phosphatase 2B catalytic subunit)
- tig-2 (TGF-beta family profile domain-containing protein)
- tni-4 (Troponin I 4)
- tom-1 (Lethal giant larvae homologue 2 domain-containing protein;V-SNARE coiled-coil homology domain-containing protein)
- tpa-1 (Protein kinase C-like 1)
- trk-1 (Protein kinase domain-containing protein)
- twk-17 (Potassium channel domain-containing protein)
- twk-7 (TWiK family of potassium channels protein 7)
- twk-8 (Potassium channel domain-containing protein)
- unc-103 (Cyclic nucleotide-binding domain-containing protein;Potassium voltage-gated channel unc-103)
- unc-13 (Phorbol ester/diacylglycerol-binding protein unc-13;Protein kinase C)
- unc-14 (RUN domain-containing protein)
- unc-36 (Voltage-dependent calcium channel unc-36)
- unc-43 (Calcium/calmodulin-dependent protein kinase II association-domain domain-containing protein;Calcium/calmodulin-dependent protein kinase type II)
- unc-49 (Gamma-aminobutyric acid receptor subunit beta;Neur_chan_memb domain-containing protein;Neurotransmitter-gated ion-channel ligand-binding domain-containing protein;Neurotransmitter-gated ion-channel transmembrane domain-containing protein;uncharacterized protein)
- unc-58 (Potassium channel domain-containing protein;Uncoordinated protein 58)
- unc-9 (Innexin;Innexin unc-9)
- vamp-8 (V-SNARE coiled-coil homology domain-containing protein)
- vhp-1 (Tyrosine-protein phosphatase vhp-1;protein-tyrosine-phosphatase)
- Y43C5A.3 (FIP (Fungus-Induced Protein) Related)
- Y47G6A.5 (Tyrosine-protein kinase)
- Y4C6B.2 (Amino acid transporter transmembrane domain-containing protein)
- Y70G10A.3 (Solute carrier organic anion transporter family member)
- Y92H12A.2 (E3 ubiquitin-protein ligase;HECT-type E3 ubiquitin transferase)

Gene list: sulfate transmembrane transport (GO:1902358)
